Organism: Danio rerio
Source: ZFIN single-gene phenotypes, by affected structure or process
Aspect: biological process

Genes whose perturbation gives this phenotype (1):
- etfa (electron transfer flavoprotein subunit alpha): (disrupted) etfa<vu463/vu463> ZDB-PUB-130710-30

Phenotype: regulation of fatty acid beta-oxidation
Any process that modulates the frequency, rate or extent of fatty acid bbeta-oxidation.
Identifier: GO:0031998
Parent terms: is a regulation of fatty acid oxidation; is a regulation of lipid catabolic process
Regulates: regulates fatty acid beta-oxidation
